Organism: Caenorhabditis elegans
Source: Alliance of Genome Resources curated wild-type expression

Genes expressed here (2):
- flp-18 (SVPGVLRF-amide 3): (Nematoda Life Stage, in situ reporter) PMID:33378642
- flp-32 (FMRF-Like Peptide): (Nematoda Life Stage, in situ reporter) PMID:33378642

Further genes annotated to more specific terms (46):
zig-4 pac-1 zag-1 tbx-2 ten-1 inx-13 ttx-1 ceh-38 lin-41 cysl-1 ncam-1 ceh-48 C10C6.7 irx-1 ceh-74 gpla-1 unc-17 pnc-1 ser-7 ric-19 ceh-34 unc-7 ceh-58 ceh-100 ceh-41
trxr-1 flp-21 inx-12 unc-8 nlp-3 ceh-44 ins-27 ceh-89 ceh-21 exc-7 ceh-30 ceh-82 unc-47 paqr-2 dkf-1 ceh-88 nlp-13 rig-6 ceh-39 unc-46 lury-1

Structure: M2 neuron
Neuron class of two pharyngeal motor neurons.
Identifier: WBbt:0003634
Parent terms: is a pharyngeal motor neuron; is a cholinergic neuron; part of terminal bulb
Child terms with annotated genes: M2R (47); M2L (47)
